Curated Gene Ontology annotations of one organism
Evidence codes: ISS sequence or structural similarity

host cell cytoplasmic vesicle (cellular component, GO:0044161)
- A0AUJ5 (Genome polyprotein): located in, ISS

Organism: Blackberry virus Y USA/C3ARK
